Organism: Homo sapiens
Source: Harmonizome dataset TISSUES Text-mining Tissue Protein Expression Evidence Scores
Set type: tissue
Association: protein-tissue associations from automated text-mining of biomedical literature
Measurement: association by text-mining

Genes (236):
SENP3, MR1, CD4, BACE1, KRT39, PKD2L1, DRG1, APOE, CLPB, ACP3, TMPRSS13, UFM1, ABCF3, DENND2B, ATP13A1, LAMP1, NELFCD, ZFP2, AP1B1, LHCGR, DNAH8, FDFT1, MORC2, CPB2, ARL1,
MORC1, STIP1, SENP6, ZMPSTE24, CTSL, TNF, MGAT4C, SERPINH1, FDPS, NLRP8, LAP3, GGACT, LY6E, IL4, MRC1, LONP1, ABCA3, MRC2, PLCB4, EEA1, ANXA5, GPI, RBKS, GNPDA1, HSP90AA1,
LAMP2, ALB, ARHGEF11, ODC1, SLC2A4RG, PCBP4, IFNG, UPRT, PCDHGA10, IL10, RPS12, TRIM9, COQ7, MAPK4, G6PD, IL2, TCN2, RARS2, TLR2, SIRT2, CD40, ARL3, PLCB1, SQLE, ACO2,
DNASE2B, EEF1B2, CAT, ZBTB25, NOS2, CETN1, CD209, DYNC2H1, LPIN3, CTSB, SLC35G5, MAF1, HLA-B, SIX4, RNASEH1, HAMP, DECR1, DDX24, PARG, CKAP4, SIRPA, YKT6, MYO1B, SHMT2, PPA1,
SOCS2, KLHL21, MMP11, FPGS, PRF1, TLR4, LMLN, PPP3R1, ARSD, ADSL, KTN1, SLC27A2, CTSS, ME3, S100A9, ENTPD2, ZMIZ1, ZFR, SLC29A3, FTL, ARSL, FTH1, CCL3, CSN1S1, AADACL3,
GAPDH, TGFB1, MBL2, PTPN1, GSX1, GPR162, FN1, VRK1, UQCRFS1, ABCG4, AKTIP, SHMT1, CENPV, DNAH12, DNAH14, GPR148, SCG3, BDKRB2, DHFR, CHN2, SRI, CACNA1F, RNASET2, RAC2, DEAF1,
ICAM3, LGALS13, EIF4G1, AZU1, SPTLC2, DHDH, COQ9, PTPRD, PPID, PTPN12, YJU2B, CD68, LTF, ABCA2, ZNF224, TSPO, PIAS2, SYT7, HMGA1, DNAH5, H1-0, GSR, CD86, VPS72, IRGM,
DNTT, APOL1, NTSR1, PTDSS1, AMT, CCL4, GLDC, GLB1, ABCC3, SHD, CD79A, TF, EZR, MYD88, EMP2, UNC13D, TNFRSF4, DNAH9, PTS, ARG1, CHM, LYZ, SRM, ADGRL1, CYP51A1,
PTPN11, GLUD2, DNM2, MSRA, PARP1, TACSTD2, GPT2, DYNC1H1, CTSA, RAB5A, STAT1, ANK2, GRIP1, CTBP2, FBP1, GPR135, RAC3, RAC1, CRP, CDK1, DNASE2, ESPN, A2M, TCN1, TUB,
MGAM, PC, UMPS, HMGCR, LPO, DPP7, PI3, RBSN, ARSB, NOS1, IL17C

Set: amastigote
Any of the bodies representing the morphologic (leishmanial) stage in the life cycle of all trypanosomatid protozoa resembling the typical adult form of members of the genus Leishmania, in which the oval or round cell has a nucleus, kinetoplast, and basal body but lacks a free-flowing flagellum, the flagellum being either very short or entirely absent. (BRENDA Tissue and Enzyme Source Ontology, BTO_0000062)
